Disease: brachydactyly
Species: Homo sapiens
Database: Alliance of Genome Resources disease annotations
Description: A dysostosis characterized by short fingers and toes.
Identifier: DOID:0050581
Synonyms: brachydactylia; brachydactylias; brachydactylism
Parent terms: is a dysostosis; is a Congenital Limb Deformities
Child terms with annotated genes: acrocapitofemoral dysplasia (1); brachydactyly-syndactyly syndrome (1); fibular hypoplasia and complex brachydactyly (1); temtamy preaxial brachydactyly syndrome (1); multiple synostoses syndrome 1 (2); brachydactyly type A1 (3); brachydactyly type A2 (4); brachydactyly type A4 (1); brachydactyly type B1 (1); brachydactyly type C (1); brachydactyly type D (1); brachydactyly type B2 (1); hypertension and brachydactyly syndrome (1); metaphyseal dysplasia-maxillary hypoplasia-brachydactyly syndrome (1); chondrodysplasia with platyspondyly, distinctive brachydactyly, hydrocephaly, and microphthalmia (1); Brachydactyly, Type E (2)
Evidence codes: IAGP association of genotype and phenotype

Associated genes (2):
- SLC26A2 (solute carrier family 26 member 2): implicated, IAGP PMID:21155763
- HOXD13 (homeobox D13): implicated, IAGP PMID:12649808; IAGP PMID:22233338

Further genes annotated to more specific terms (12):
BMP2, BMPR1B, CDK7, CHSY1, GDF5, HDAC6, IHH, NOG, PDE3A, PTHLH, ROR2, RUNX2
